Organism: Mus musculus
Source: CellMarker 2.0
Tissue: Brain
Condition: normal

Marker genes (9):
- Ccr2 (C-C motif chemokine receptor 2): experiment (PMID 34311763)
- Clec4e (C-type lectin domain family 4, member e): experiment (PMID 31325960)
- Ifitm6 (interferon induced transmembrane protein 6): experiment (PMID 31325960)
- Lilra6 (leukocyte immunoglobulin-like receptor, subfamily A (with TM domain), member 6): experiment (PMID 31325960)
- Ly6c1 (lymphocyte antigen 6 family member C1): experiment (PMID 34311763)
- Ms4a8a (membrane-spanning 4-domains, subfamily A, member 8A): experiment (PMID 31325960)
- Sirpb1a (signal-regulatory protein beta 1A): experiment (PMID 31325960)
- Slfn4 (schlafen 4): experiment (PMID 31325960)
- Trem-1: experiment (PMID 31325960)

Cell type: Infiltrating macrophage, Brain
Papers: Differential transcriptional profiles identify microglial- and macrophage-specific gene markers expressed during virus-induced neuroinflammation. Journal of neuroinflammation 2019 (PMID 31325960) | High-parameter cytometry unmasks microglial cell spatio-temporal response kinetics in severe neuroinflammatory disease. Journal of neuroinflammation 2021 (PMID 34311763)
